# AUGCAAG

Organism: Mus musculus
Source: miEAA, miRBase Seed family mature

microRNAs (1):
mmu-miR-300-3p
